# corticosterone 18-monooxygenase activity (GO:0047783)

Organism: Homo sapiens
Source: miEAA, GO Annotations indirect mature

microRNAs (8):
- hsa-miR-4780
- hsa-miR-26b-5p
- hsa-miR-5011-3p
- hsa-miR-6780b-3p
- hsa-miR-4666b
- hsa-miR-6841-3p
- hsa-miR-24-3p
- hsa-miR-623
